Organism: Homo sapiens
Source: Harmonizome dataset HPO Gene-Disease Associations
Set type: phenotype
Association: gene-phenotype associations by mapping disease genes to disease phenotypes
Measurement: association by data aggregation

Genes (10):
- ATXN1 (ataxin 1)
- AFG3L2 (AFG3 like matrix AAA peptidase subunit 2)
- EEF2 (eukaryotic translation elongation factor 2)
- ATXN3 (ataxin 3)
- ATXN8 (ataxin 8)
- MFN2 (mitofusin 2)
- ITPR1 (inositol 1,4,5-trisphosphate receptor type 1)
- FGF14 (fibroblast growth factor 14)
- ATXN8OS (ATXN8 opposite strand lncRNA)
- ATXN2 (ataxin 2)

Gene list: dysmetric saccades
The controller signal for saccadic eye movements has two components: the pulse that moves the eye rapidly from one point to the next, and the step that holds the eye in the new position. When both the pulse and the step are not the correct size, a dysmetric refixation eye movement results. (Human Phenotype Ontology, HP_0000641)
Link: http://compbio.charite.de/hpoweb/showterm?id=HP:0000641
